microRNA set: embryo development ending in seed dormancy (GO:0009793)
Species: Arabidopsis thaliana
Database: miEAA, GO Annotations indirect mature

microRNAs (1):
- ath-miR169a-5p
